GO term: positive regulation of protein localization to cell-cell junction
Species: Sus scrofa
Database: Gene Ontology annotations
Description: Any process that activates or increases the frequency, rate or extent of protein localization to cell-cell junction.
Identifier: GO:0150107
Parent terms: is a regulation of protein localization to cell-cell junction; is a positive regulation of protein localization
Regulates: positively regulates protein localization to cell-cell junction
Child terms with annotated genes: positive regulation of protein localization to adherens junction (1)
Aspect: biological process
Evidence codes: IEA electronic annotation

Genes annotated directly (2):
- CTNND1 (catenin delta 1): involved in, IEA
- PECAM1 (platelet and endothelial cell adhesion molecule 1): involved in, IEA

Further genes annotated to more specific terms (1):
- DSG3 (desmoglein 3)
